abnormal lateral plate mesoderm morphology
Mus musculus, Mouse Genome Informatics, Mammalian Phenotype annotations of single-gene genotypes

any structural anomaly of the portion of the middle of the three primary germ layers of the embryo that resides on the periphery of the embryo, is continuous with the extra-embryonic mesoderm, splits into two layers enclosing the intra-embryonic coelom, and gives rise to body wall structures

Identifier: MP:0010117
Synonyms: abnormal lateral mesenchyme morphology; abnormal lateral mesoderm; abnormal lateral plate mesenchyme; abnormal LPM morphology
Parent terms: is a abnormal mesoderm morphology
Child terms with annotated genes: abnormal splanchnic mesoderm morphology (2); abnormal somatic mesoderm morphology (1)

Genes whose perturbation gives this phenotype (11):
- 38dlp: 38dlp/38dlp PMID:15755804
- Bmp4 (bone morphogenetic protein 4): Bmp4<tm1Blh>/Bmp4<tm1Blh> PMID:12361961
- Fgfr1 (fibroblast growth factor receptor 1): Fgfr1<tm5Jrt>/Fgfr1<tm5Jrt> PMID:9694798; Fgfr1<tm6Jrt>/Fgfr1<tm6Jrt> PMID:9694798
- Fn1 (fibronectin 1): Fn1<tm1Hyn>/Fn1<tm1Hyn> PMID:8306876
- Foxf1 (forkhead box F1): Foxf1<tm1Pca>/Foxf1<tm1Pca> PMID:11124112
- Ift38 (intraflagellar transport 38): Cluap1<tm1.2Hmd>/Cluap1<tm1.2Hmd> PMID:23742838
- Nodal (nodal growth differentiation factor): Nodal<tm1Mku>/Nodal<tm1.1Mku> PMID:11311163
- Pierce1 (piercer of microtubule wall 1): Pierce1<Gt(OST3440)Lex>/Pierce1<Gt(OST3440)Lex> PMID:27305836
- Trim28 (tripartite motif-containing 28): Trim28<chatwo>/Trim28<chatwo> PMID:22110054
- Vps41 (VPS41 HOPS complex subunit): Vps41<tm1.1Ywd>/Vps41<tm1.1Ywd> PMID:22698281
- Zfp568 (zinc finger protein 568): Zfp568<chato>/Zfp568<chato> PMID:18701545

Further genes annotated to more specific terms (2):
Isl1, Dh
